Organism: Homo sapiens
Source: DIANA-TarBase v9 (part 2 of 2)

Targets supported by HITS-CLIP, continued:
RABGAP1L, RABGEF1, RABGGTB, RABIF, RABL3, RACGAP1, RACK1, RAD17, RAD18, RAD21, RAD54B, RAI1, RAI14, RALA, RALGAPB, RALGPS2, RALYL, RANBP17, RANBP3, RANBP6, RANGAP1, RAP2A, RAPGEF4, RAPGEF6, RASGRF2,
RASSF2, RASSF5, RB1, RBBP4, RBBP5, RBBP6, RBIS, RBM12B, RBM17, RBM25, RBM27-POU4F3, RBM34, RBM39, RBM4, RBM43, RBM47, RBMS1, RBMS3, RBPJ, RBPMS2, RBX1, RC3H2, RCAN2, RCAN3, RCBTB1,
RCC1, RCC1L, RCL1, RCN1, RCOR3, RDH10, REC8, RECK, REEP1, REEP4, REEP5, RELB, RELCH, RELN, REPS2, RETSAT, REV3L, REXO1, RFC2, RFFL, RFTN2, RFX3, RFX7, RFXAP, RGL1,
RGL2, RGMA, RGN, RGPD6, RGS2, RGS4, RHNO1, RHOB, RHOBTB1, RHOBTB2, RHOT1, RIC1, RICTOR, RIF1, RIGI, RIMBP2, RIMS2, RINT1, RIOX1, RIOX2, RIPK1, RLIG1, RMND5A, RMND5B, RNF114,
RNF115, RNF14, RNF141, RNF152, RNF169, RNF180, RNF182, RNF2, RNF20, RNF213, RNF214, RNF217, RNF34, RNF44, RNF5, RNFT1, RNGTT, RNMT, RNPEP, RNPS1, ROBO1, ROCK1, ROCK2, ROR1, RP2,
RPL14, RPL19, RPL22L1, RPL32, RPN1, RPN2, RPP25L, RPP40, RPS14, RPS15A, RPS28, RPS29, RPS6KA1, RPS6KA5, RPS6KA6, RPS6KB1, RPS6KC1, RRAGC, RREB1, RRP15, RRP1B, RRP36, RRP8, RRS1, RSBN1,
RSBN1L, RSC1A1, RSPRY1, RSRP1, RTCB, RTF2, RTKN2, RTL10, RTN1, RTTN, RUFY2, RUFY3, RUNDC1, RUNDC3B, RUNX1T1, RUSC1, RUVBL2, RYR2, RYR3, S100A16, S100B, S100PBP, SACK1G, SALL4, SAMD10,
SAMD4A, SAMHD1, SAMM50, SAP18, SAR1A, SAR1B, SARNP, SATB2, SAV1, SAYSD1, SBF2, SCAI, SCAMP3, SCAMP5, SCARB2, SCD5, SCFD1, SCG2, SCG3, SCG5, SCHIP1, SCML1, SCML2, SCN2A, SCN3A,
SCN3B, SCN4B, SCN8A, SCN9A, SCO1, SCOC, SCP2, SCYL2, SDC4, SDCBP, SDK2, SEC14L1, SEC16A, SEC22A, SEC22B, SEC23A, SEC24A, SEC24B, SEC31A, SEC31B, SEC62, SECISBP2, SECISBP2L, SEH1L, SEL1L,
SELENOK, SELENON, SELENOT, SEMA3B, SEMA3C, SEMA3D, SEMA4A, SEMA4C, SEMA4F, SEMA4G, SENP1, SENP2, SENP5, SENP7, SEPT5-GP1BB, SEPTIN11, SEPTIN5, SERP2, SERPINE2, SERTAD4, SERTM1, SESN3, SESTD1, SETD1A, SETD3,
SETMAR, SETX, SEZ6, SEZ6L, SEZ6L2, SF3A1, SF3B1, SFXN1, SGCB, SGIP1, SGK1, SGO2, SGPP1, SGSM2, SGTB, SH3BP4, SH3GL2, SH3GLB1, SH3KBP1, SH3PXD2A, SHANK1, SHANK2, SHC3, SHE, SHISAL1,
SHLD1, SHOC2, SHPRH, SHQ1, SIDT2, SIGLEC9, SIK2, SIK3, SIKE1, SIL1, SIN3A, SIPA1L1, SIPA1L2, SIRAL2, SIRPA, SIX2, SIX4, SKA2, SKIC8, SKP2, SLA, SLAIN2, SLC10A5, SLC12A2, SLC12A4,
SLC13A3, SLC16A14, SLC16A9, SLC19A2, SLC1A1, SLC1A5, SLC20A1, SLC24A2, SLC25A1, SLC25A10, SLC25A13, SLC25A17, SLC25A19, SLC25A27, SLC25A3, SLC25A38, SLC25A43, SLC26A11, SLC26A6, SLC29A1, SLC2A13, SLC30A1, SLC30A4, SLC31A1, SLC32A1,
SLC35F5, SLC36A4, SLC37A1, SLC38A6, SLC38A9, SLC39A13, SLC39A6, SLC41A3, SLC43A2, SLC44A1, SLC44A2, SLC44A5, SLC46A1, SLC4A3, SLC4A8, SLC5A1, SLC5A3, SLC6A1, SLC6A12, SLC6A17, SLC6A6, SLC71A1, SLC7A11, SLC7A14, SLC7A2,
SLC7A4, SLC8A1, SLC9A1, SLC9A3, SLC9A7, SLC9B2, SLC9D1, SLCO1A2, SLCO1C1, SLFN13, SLIT1, SLIT2, SLITRK4, SLITRK6, SLK, SLMAP, SLN, SLX4, SMAD1, SMAD3, SMAD4, SMAP1, SMARCA2, SMARCD1, SMC2,
SMC4, SMC6, SMCHD1, SMCO4, SMG1, SMG5, SMG6, SMIM13, SMIM14, SMIM15, SMIM17, SMIM3, SMIM48, SMN1, SMN2, SMOC1, SMOC2, SMURF1, SMYD1, SNAI2, SNAP47, SNAPC3, SNCA, SNCG, SNRNP40,
SNRPC, SNTG1, SNX10, SNX17, SNX27, SNX3, SNX33, SNX4, SNX5, SOAT1, SOCS5, SOCS7, SOD1, SOD2, SORBS1, SORBS2, SORBS3, SORCS3, SORL1, SORT1, SOS2, SOWAHC, SOX11, SOX5, SOX6,
SOX7, SP3, SPAG9, SPART, SPAST, SPATA18, SPATA2, SPATA20, SPATA6, SPATS2, SPCS3, SPDL1, SPECC1L-ADORA2A, SPG11, SPIN1, SPIRE1, SPOCK1, SPOCK2, SPOCK3, SPON1, SPPL2A, SPRED1, SPRING1, SPRYD4, SPRYD7,
SPSB1, SPTAN1, SPTB, SPTLC1, SPTLC3, SREBF2, SREK1IP1, SRF, SRGAP1, SRGAP2, SRGAP2C, SRP54, SRP72, SRPK1, SRPK2, SRPRA, SRRD, SRRM4, SRSF10, SRSF5, SRSF8, SS18L1, SS18L2, SSBP1, SSBP2,
SSH2, SSTR2, ST13, ST14, ST18, ST3GAL1, ST6GALNAC3, ST6GALNAC5, ST8SIA2, ST8SIA3, ST8SIA5, STAG1, STAM2, STARD8, STAT3, STC1, STK16, STK17B, STK38, STK39, STK4, STMN2, STON2, STRBP, STRN,
STX16, STX16-NPEPL1, STX17, STX1B, STX3, STXBP4, STXBP5, STXBP5L, STXBP6, STYX, SUCO, SUDS3, SULT4A1, SUMF2, SUN1, SUOX, SUPT20H, SUPV3L1, SUSD1, SUSD6, SUV39H2, SUZ12, SV2A, SV2B, SVEP1,
SVOP, SYAP1, SYNE2, SYNE3, SYNGAP1, SYNJ1, SYNPO2L, SYNPR, SYNRG, SYS1-DBNDD2, SYT1, SYT14, SYT16, SYT17, SYT4, SYTL2, SZT2, TAB3, TACSTD2, TADA2A, TAF11, TAF13, TAF4, TAF4B, TAF5,
TAF9B, TAFA2, TAGLN, TAMALIN, TANC2, TARBP1, TARBP2, TASOR, TAX1BP1, TBC1D14, TBC1D22B, TBC1D23, TBC1D31, TBC1D32, TBC1D4, TBC1D7, TBC1D8B, TBC1D9, TBCK, TBK1, TBR1, TBX3, TCAIM, TCEA1, TCEA2,
TCEA3, TCF25, TCFL5, TCP1, TCTN2, TDP2, TDRD1, TDRD7, TDRP, TEAD1, TEAD4, TEC, TEDC1, TEF, TEFM, TENM1, TENM2, TENM4, TENT2, TENT4A, TESMIN, TET2, TEX2, TEX30, TFAP2C,
TFEB, TGDS, TGFBI, TGOLN2, THAP2, THNSL1, THOC6, THOC7, THRB, THSD1, THSD4, THUMPD2, THUMPD3, TIA1, TIE1, TIFA, TIMP3, TINAGL1, TIPRL, TJP1, TLCD4, TLCD5, TLE4, TLE5, TLN2,
TLNRD1, TM2D2, TM4SF1, TM6SF1, TM9SF2, TM9SF4, TMBIM1, TMCC3, TMED10, TMED8, TMEFF2, TMEM109, TMEM115, TMEM116, TMEM130, TMEM131, TMEM131L, TMEM132B, TMEM144, TMEM14A, TMEM154, TMEM164, TMEM167A, TMEM168, TMEM178B,
TMEM181, TMEM185B, TMEM203, TMEM214, TMEM248, TMEM256-PLSCR3, TMEM263, TMEM268, TMEM33, TMEM35B, TMEM38A, TMEM39A, TMEM41B, TMEM50B, TMEM59, TMEM59L, TMEM60, TMEM63A, TMEM87A, TMEM87B, TMEM91, TMOD1, TMT1A, TMT1B, TMTC1,
TMTC3, TMX1, TMX2, TMX2-CTNND1, TMX3, TNC, TNFAIP3, TNFAIP8, TNFRSF10B, TNIK, TNKS2, TNPO3, TNR, TNS1, TNS3, TOB2, TOGARAM1, TOM1L1, TOMM40L, TOP3A, TOPBP1, TOPORS, TOX4, TP53BP1, TPD52L2,
TPP1, TPR, TPTE, TRAF5, TRAF6, TRAK2, TRAM1, TRANK1, TRAP1, TRAPPC10, TRAPPC11, TRAPPC13, TRAPPC14, TRAPPC2B, TRIL, TRIM23, TRIM24, TRIM28, TRIM3, TRIM32, TRIM33, TRIM36, TRIM37, TRIM39, TRIM44,
TRIM71, TRIO, TRIOBP, TRIP11, TRIP12, TRIP13, TRMT10A, TRMT10C, TRMT11, TRMT2B, TRMT5, TRMT61B, TRNAU1AP, TRNP1, TRPC1, TRPC5, TRPM3, TSC2, TSC22D1, TSLIG3A, TSNARE1, TSPAN1, TSPAN14, TSPAN5, TSPAN7,
TSPOAP1, TSR1, TTBK2, TTC14, TTC21B, TTC27, TTC28, TTC3, TTC39B, TTLL11, TTLL5, TTLL7, TTN, TTYH1, TUBA1A, TUBA1B, TUBA8, TUBB4B, TUBD1, TUBGCP2, TUBGCP6, TUFM, TUG1, TUSC1, TWSG1,
TXLNG, TXNDC16, TXNDC17, TXNDC5, TXNIP, U2AF1L4, UACA, UAP1, UBA52, UBA6, UBAP1, UBAP2L, UBASH3B, UBE2A, UBE2D1, UBE2E1, UBE2E2, UBE2G1, UBE2H, UBE2J1, UBE2K, UBE2L3, UBE2M, UBE2Q1, UBE2QL1,
UBE2V1, UBE2W, UBE3A, UBE3B, UBE4A, UBE4B, UBL3, UBQLN2, UBQLN4, UBR1, UBR3, UBR5, UBTD2, UBTF, UCHL1, UCK2, UGDH, UGGT1, UGGT2, UGP2, UGT8, UHRF2, UIMC1, ULK1, UMOD,
UMPS, UNC13A, UNC13B, UNC13C, UNC5A, UNC5B, UNC5D, UNC80, UPF2, UQCRC1, UQCRFS1, UQCRH, USO1, USP1, USP12, USP14, USP15, USP16, USP2, USP20, USP24, USP25, USP30, USP31, USP32,
USP34, USP40, USP46, USP48, USP49, USP5, USP53, USP54, USP7, USP8, UTP20, UTP25, UTRN, UVRAG, UVSSA, UXS1, VAMP8, VAT1, VAT1L, VCAM1, VCAN, VCP, VCPIP1, VDAC1, VEGFA,
VEZF1, VEZT, VHL, VIPR1, VKORC1L1, VLDLR, VMP1, VPS13A, VPS13B, VPS13D, VPS25, VPS33A, VPS33B, VPS36, VPS53, VPS54, VPS8, VRK2, VSTM2A, VWA8, VWF, WAPL, WASF3, WASL, WDCP,
WDFY1, WDFY2, WDFY3, WDHD1, WDPCP, WDR11, WDR17, WDR26, WDR35, WDR43, WDR47, WDR7, WDR70, WFS1, WLS, WNK1, WNK3, WNT2B, WNT5A, WNT9A, WRN, WRNIP1, WSB1, WSB2, WSCD1,
WSCD2, WTAP, WWC1, WWC2, WWP2, XIAP, XKR4, XPNPEP1, XPNPEP3, XPO5, XPO7, XRCC5, XRN1, XYLT1, YAF2, YAP1, YEATS2, YEATS4, YIPF4, YIPF5, YIPF6, YLPM1, YME1L1, YPEL1, YPEL2,
YTHDC2, YTHDF2, YWHAB, YWHAH, YWHAZ, YY1AP1, ZBTB1, ZBTB10, ZBTB11, ZBTB2, ZBTB21, ZBTB26, ZBTB33, ZBTB37, ZBTB39, ZBTB44, ZBTB47, ZBTB48, ZBTB49, ZBTB8B, ZC3H11A, ZC3H12B, ZC3H14, ZC3H18, ZC3H6,
ZC3H7A, ZC3H8, ZC3HC1, ZCCHC18, ZCCHC2, ZCRB1, ZDHHC1, ZDHHC17, ZDHHC18, ZDHHC21, ZDHHC23, ZDHHC4, ZEB2, ZER1, ZFAND5, ZFC3H1, ZFHX2, ZFHX3, ZFHX4, ZFP1, ZFP14, ZFP2, ZFP28, ZFP3, ZFP36,
ZFP37, ZFP82, ZFP91, ZFR, ZFX, ZFYVE1, ZFYVE16, ZFYVE9, ZHX1, ZHX2, ZIC4, ZKSCAN4, ZKSCAN5, ZKSCAN8, ZMIZ1, ZMYM2, ZMYM4, ZMYM5, ZMYM6, ZMYND11, ZMYND8, ZNF100, ZNF114, ZNF132, ZNF134,
ZNF138, ZNF141, ZNF154, ZNF157, ZNF160, ZNF165, ZNF17, ZNF175, ZNF177, ZNF181, ZNF189, ZNF207, ZNF214, ZNF221, ZNF23, ZNF230, ZNF234, ZNF236, ZNF25, ZNF256, ZNF260, ZNF263, ZNF274, ZNF280B, ZNF280D,
ZNF285, ZNF287, ZNF30, ZNF300, ZNF302, ZNF304, ZNF32, ZNF329, ZNF331, ZNF334, ZNF337, ZNF35, ZNF354A, ZNF354B, ZNF354C, ZNF365, ZNF367, ZNF382, ZNF410, ZNF416, ZNF418, ZNF419, ZNF428, ZNF430, ZNF433,
ZNF436, ZNF441, ZNF442, ZNF443, ZNF445, ZNF449, ZNF451, ZNF460, ZNF461, ZNF462, ZNF471, ZNF48, ZNF485, ZNF486, ZNF487, ZNF493, ZNF501, ZNF502, ZNF506, ZNF510, ZNF511, ZNF514, ZNF518B, ZNF521, ZNF527,
ZNF528, ZNF536, ZNF548, ZNF554, ZNF555, ZNF558, ZNF559-ZNF177, ZNF566, ZNF57, ZNF570, ZNF572, ZNF574, ZNF579, ZNF583, ZNF584, ZNF585B, ZNF592, ZNF595, ZNF605, ZNF606, ZNF608, ZNF609, ZNF610, ZNF613, ZNF615,
ZNF618, ZNF619, ZNF620, ZNF623, ZNF624, ZNF625, ZNF625-ZNF20, ZNF626, ZNF638, ZNF639, ZNF644, ZNF654, ZNF66, ZNF662, ZNF667, ZNF670, ZNF671, ZNF674, ZNF676, ZNF677, ZNF680, ZNF682, ZNF684, ZNF697, ZNF708,
ZNF711, ZNF714, ZNF716, ZNF722, ZNF723, ZNF727, ZNF728, ZNF729, ZNF732, ZNF736, ZNF737, ZNF738, ZNF740, ZNF749, ZNF75A, ZNF790, ZNF792, ZNF793, ZNF804A, ZNF805, ZNF836, ZNF84, ZNF841, ZNF845, ZNF85,
ZNF852, ZNF875, ZNF879, ZNF880, ZNF883, ZNF92, ZNF99, ZNHIT1, ZNRF3, ZSCAN12, ZSCAN20, ZSCAN23, ZSCAN25, ZSCAN29, ZSCAN30, ZSCAN9, ZSWIM6, ZYG11B, ZYX, ZZEF1, ZZZ3

Targets supported by HITS-CLIP, Luciferase Reporter Assay, PAR-CLIP (1):
- RAP1B (RAP1B, member of RAS oncogene family)

Targets supported by HITS-CLIP, Luciferase Reporter Assay, PAR-CLIP, Western Blot (2):
- BCL2 (BCL2 apoptosis regulator)
- KRAS (KRas proto-oncogene, GTPase)

Targets supported by HITS-CLIP, PAR-CLIP (1094):
ABCC3, ABL1, ABL2, ACAP2, ACSL4, ACTR2, ACTR3, ACVR1C, ACVR2A, ACVR2B, ADAM11, ADAM17, ADK, ADO, AFDN, AFTPH, AGAP1, AGL, AGO2, AHCY, AHNAK, AKAP11, AKAP12, AKAP9, AKIRIN2,
ALCAM, ALG2, ALG3, ANAPC7, ANKFY1, ANKRD10, ANKRD12, ANKRD13A, ANKRD17, ANKRD28, ANKRD33B, ANKRD44, ANKRD50, ANKRD52, ANXA11, AP1G1, AP3D1, APOLD1, APP, APPBP2, ARF6, ARHGAP11A, ARHGAP18, ARHGAP32, ARHGAP5,
ARHGEF12, ARID2, ARID4B, ARL2BP, ARL5B, ARL8A, ARPC3, ASAP2, ASPH, ASXL2, ATF6, ATF7IP, ATM, ATP11C, ATP1A1, ATP2A2, ATP5F1A, ATP5F1B, ATP6V1C1, ATP6V1E1, ATXN1, ATXN7L3B, AVL9, B3GNT2, BACH2,
BAG4, BAK1, BAZ1B, BAZ2A, BAZ2B, BCL9L, BCLAF1, BICD2, BLOC1S6, BLTP2, BLTP3B, BMI1, BNC2, BOD1L1, BPNT1, BPTF, BRCA1, BRCA2, BRD1, BRD3, BRMS1L, BRWD1, BSN, BTBD10, BTBD3,
BTBD7, BTBD9, BTG2, BTG3, BUB3, C1QBP, C2CD5, C6orf62, CACUL1, CACYBP, CAD, CALHM5, CALM1, CALM3, CALR, CALU, CAMK4, CAMSAP1, CAMSAP2, CAMTA2, CAND1, CARM1, CASP2, CASP6, CBFA2T2,
CBX4, CCAR2, CCDC126, CCDC71L, CCDC88A, CCNB1, CCNC, CCNG1, CCNJ, CCNT1, CCP110, CCT5, CCT7, CD2AP, CD44, CD46, CDC20, CDC42, CDC50A, CDC73, CDIPT, CDK17, CDK6, CDKN2AIP, CENPO,
CEP120, CFL2, CHD4, CHD6, CHD9, CHMP2B, CHMP3, CHORDC1, CHP1, CHUK, CIAO1, CISH, CKAP2, CLASP1, CLEC16A, CLINT1, CLIP1, CLTC, CLUH, CMAS, CMC2, CMTR2, CMYA5, COA4, COASY,
COBLL1, COIL, COL6A1, COPB1, COQ8A, COX11, CPD, CPEB4, CPOX, CPSF6, CREB1, CREBBP, CREBRF, CRELD2, CRIM1, CRISPLD1, CRLF3, CSDE1, CSF1, CSNK1A1, CSNK1G1, CSNK1G3, CTDP1, CTDSPL, CTDSPL2,
CTNND1, CTTNBP2NL, CUL4A, CUL5, CYP4X1, CYRIB, DAD1, DBF4, DCBLD2, DCP1A, DDHD1, DDIT4, DDX39B, DDX6, DEK, DENND1B, DGCR2, DHX15, DHX38, DHX40, DIAPH1, DICER1, DIDO1, DIP2B, DIRAS3,
DIS3, DIXDC1, DLG5, DMXL2, DNAAF5, DNAH11, DNAJA2, DNAJA4, DNAJB12, DNAJC13, DNAJC7, DNMT1, DOP1A, DPAGT1, DPP3, DPY19L1, DSTN, DUSP4, DUSP5, DYNC1H1, DYNLL2, E2F5, E2F7, EEF1G, EID1,
EIF1, EIF2A, EIF3A, EIF3B, EIF3D, EIF3E, EIF3I, EIF4A2, EIF4A3, EIF4E2, EIF4G2, EIF5, ELOVL5, EMC1, EMC2, ENDOD1, ENO1, ENSG00000111780, ENSG00000250644, ENSG00000260272, ENSG00000282988, ENSG00000285404, ENTPD6, ENY2, EPB41,
EPB41L4A, EPC2, EPDR1, ERF, ERGIC3, ERO1A, ESRP2, ESRRG, ETF1, ETS1, ETV6, EXOC6, EXT2, EYA3, F3, FAH, FAM120AOS, FAM171A1, FAM204A, FAM3C, FARP2, FASTKD1, FAT1, FBN1, FBXL17,
FBXO11, FBXO33, FBXW7, FEM1B, FGD4, FH, FKBP1A, FKBP1C, FLNA, FLNC, FLT1, FMR1, FN1, FNBP4, FNDC3B, FNIP1, FOXK1, FOXK2, FOXN2, FOXP1, FSD1L, FSTL1, FTO, FUBP1, FURIN,
G3BP1, G3BP2, G6PD, GALNT2, GANAB, GAPVD1, GARS1, GATA6, GATAD2B, GATC, GDI1, GFM1, GIT1, GLCCI1, GLRX2, GLYR1, GOLGA1, GOLGA4, GOLGB1, GOT1, GOT2, GPAT4, GPATCH2L, GPD1L, GPD2,
GPRC5B, GRB2, GREB1L, GRINA, GRK2, GRK3, GSDMD, GSKIP, GSPT1, GTF2I, GTF3C4, GTSE1, GUCD1, H1-0, H2AZ2, H4C14, H4C15, H4C3, H4C8, HACL1, HCFC1, HCN2, HDAC9, HDIP1, HDLBP,
HECTD1, HELB, HELZ2, HERC2, HERPUD1, HIC2, HIF1A, HINT3, HIPK1, HIPK2, HIPK3, HIVEP3, HMBS, HMG20B, HMGA2, HMGB2, HMGB3, HNRNPA1, HNRNPF, HNRNPH2, HNRNPR, HNRNPUL1, HOXA11, HSD17B12, HSDL2,
HSP90B1, HSPA12A, HSPA13, HSPA4, HSPA4L, HSPA8, HSPB1, HSPH1, HUWE1, ICMT, ID4, IDI1, IFFO2, IFRD1, IGF2BP2, IGFBP4, IL1A, IL1B, ILDR2, ILF3, INO80, INPP4A, INSIG1, IPO7, IQSEC2,
IRF2BPL, IRS1, IRS2, ISCA2, ITGA4, ITPR1, ITPRID2, ITPRIP, IVNS1ABP, JADE1, JADE2, JAK1, JARID2, JOSD1, KARS1, KAT6B, KATNBL1, KCTD10, KCTD3, KDM5A, KDM5B, KDM5D, KHSRP, KIF1C, KIF2C,
KIF3B, KIF3C, KITLG, KLF6, KLHDC10, KLHL11, KLHL15, KMT2A, KMT2B, KMT2C, KMT2D, KNL1, KPNA3, KPNB1, KRIT1, KRTCAP2, KTN1, LAMC1, LAPTM4B, LARP4B, LARS1, LAS1L, LATS1, LATS2, LBR,
LCLAT1, LCOR, LCORL, LDLR, LGALSL, LIF, LIN7C, LNPEP, LNX2, LOC128125822, LPP, LRIG2, LRP6, LRPPRC, LRRC57, LRRC58, LRRC8D, LUC7L2, LYPLA2, MAF1, MAP3K10, MAP3K3, MAP3K4, MAP3K5, MAP4,
MAP4K4, MAPK13, MAPK1IP1L, MARCHF6, MARK2, MBD5, MBNL1, MCL1, MCUR1, MDH2, MDM4, MED25, MED6, MEF2A, MEGF9, MET, METTL2B, MFHAS1, MFN1, MFN2, MGA, MGAT2, MIDEAS, MIEF1, MIER1,
MIER3, MIGA2, MINK1, MIOS, MKI67, MKNK2, MLEC, MLXIP, MNT, MOCOS, MPDZ, MRPL10, MRPL42, MRPS35, MRTFA, MSANTD4, MSH6, MSI1, MSI2, MSL2, MTCH1, MTCL1, MTF1, MTF2, MTHFD1L,
MTHFD2, MTMR6, MTMR9, MTPN, MTREX, MTUS1, MTX3, MYO10, MYO1C, NAA50, NACC1, NANP, NAP1L1, NAPB, NASP, NCALD, NCAPD3, NCAPG2, NCKAP1, NCOA2, NDRG1, NEDD4, NEK7, NELFB, NELL2,
NEMP1, NET1, NFAT5, NFATC2IP, NFE2L1, NFIX, NFYB, NHLRC3, NIN, NIPA1, NISCH, NMT1, NOMO3, NOP56, NOTCH1, NOTCH2, NPC1, NPTN, NR2C1, NR2F2, NR3C1, NR6A1, NRAS, NRBP1, NSA2,
NSD2, NSF, NSUN2, NUDT19, NUDT5, NUFIP2, NUP153, NUP210, OAF, OAZ1, ODC1, ODF2, ORC6, OSBPL3, OSBPL8, OTOGL, OTUD7B, OTULIN, P3H1, PAFAH1B2, PANK2, PANK3, PARVB, PATL1, PCNP,
PCNX4, PDCD4, PDE7A, PDPK1, PDPR, PDXK, PEBP1, PEX13, PGAP3, PGGT1B, PHACTR4, PHB1, PHC3, PHF20L1, PHGDH, PHIP, PHLDA1, PHRF1, PI4KB, PIEZO1, PIK3R3, PIK3R6, PLAU, PLEC, PLEKHA1,
PLIN4, PNMA1, PNN, PNRC2, POC1B-GALNT4, POFUT1, POGZ, POLR1A, POLR2B, POLR3K, POM121C, POU2F1, PPM1A, PPP1R15B, PPP2CA, PPP2R1B, PPP2R2A, PPP2R5C, PPP2R5D, PPP4R1, PPP4R2, PPP4R3A, PPP6C, PPT1, PRDM1,
PRDM15, PRDX3, PRKAA1, PRKCA, PRKCD, PRKD3, PRKDC, PRKRA, PRLR, PRMT1, PRMT2IP, PRPF40A, PRPF8, PRRC2C, PSD3, PSMA4, PSMD3, PTAR1, PTBP1, PTBP3, PTPRK, PUM1, PURA, PWWP2A, QSER1,
RAB11FIP2, RAB1A, RAB5A, RABEP1, RAD23B, RAD50, RAD51C, RALBP1, RALGAPA2, RANBP2, RANBP9, RARS1, RB1CC1, RBAK, RBBP7, RBM12, RBM22, RBM26, RBM27, RC3H1, RCHY1, RCOR1, REL, RER1, RESF1,
RFC1, RGS16, RHBDD1, RIC8A, RIMOC1, RIMS3, RIN2, RIOK3, RITA1, RLF, RLIM, RNASEH1, RNASEH2B, RNF10, RNF103, RNF11, RNF145, RNF146, RNF19A, RNF8, RORA, RORB, RPL13A, RPL5, RPLP0,
RPRD1A, RPRD2, RPS27A, RPS5, RPS6KA3, RPS6KA4, RPTOR, RRM1, RRM2B, RSF1, RTF1, RTN3, RYBP, SACM1L, SAE1, SAMD8, SAMD9, SAMTOR, SARS1, SBNO1, SCAF11, SCAF8, SCAMP2, SCD, SCRN1,
SDAD1, SEC23B, SEC24C, SEMA6D, SENP6, SEPHS1, SEPHS2, SEPTIN2, SERPINE1, SETD2, SETD5, SETDB1, SF1, SF3B3, SF3B4, SFT2D2, SGPL1, SH2B3, SH3BGRL2, SHMT1, SIAH1, SIN3B, SIRT1, SKP1, SLC16A6,
SLC16A7, SLC22A23, SLC25A24, SLC25A25, SLC25A32, SLC25A36, SLC25A37, SLC25A4, SLC2A3, SLC35A4, SLC35A5, SLC35E1, SLC35G2, SLC37A3, SLC38A2, SLC4A7, SLC52A2, SLC66A2, SLC7A5, SLC9A6, SLF2, SLITRK1, SMAD2, SMAD5, SMARCAD1,
SMARCB1, SMARCC2, SMC3, SMCR8, SMG7, SMS, SMU1, SMYD3, SND1, SNN, SNRNP200, SNRNP48, SNRPG, SNU13, SNX14, SNX25, SOCS3, SOCS4, SON, SOWAHA, SP1, SPAG1, SPATS2L, SPECC1L, SPEN,
SPRY2, SPRY4, SPTBN1, SPTY2D1, SRCAP, SRGAP3, SRI, SRRM2, SRSF7, SSR3, SSX2IP, ST8SIA4, STARD4, STAT1, STAU1, STBD1, STC2, STIM2, STIP1, STK35, STOM, STT3A, STX2, SUGP2, SUGT1,
SYNCRIP, SYNE1, TAB2, TACC1, TADA2B, TAF15, TARS1, TASOR2, TBL1X, TBL1XR1, TBPL1, TCERG1, TCF7L2, TENT4B, TENT5C, TES, TET3, TFAM, TFDP1, TFRC, TGFBR1, TGFBR2, TGFBRAP1, TGIF2, THBS1,
TIAL1, TIMM21, TIMMDC1, TLE3, TLN1, TM9SF3, TMCC1, TMEM106B, TMEM126A, TMEM127, TMEM170A, TMEM18, TMF1, TNFRSF11B, TNIP1, TNPO1, TNPO2, TNRC6B, TOMM20, TOMM70, TOP2A, TPM4, TPX2, TRAM2, TRAPPC3,
TRIM2, TRIM21, TRRAP, TRUB1, TSC1, TSC22D2, TSLIG2, TSLIG3B, TSPYL4, TTC17, TTI1, TUBB, TULP4, TXNDC15, TXNL1, TXNRD1, U2SURP, UBA1, UBAC2, UBC, UBE2B, UBE2I, UBE2O, UBE2R2, UBE2Z,
UBE3C, UBP1, UBR2, UBR4, UBR7, UCK1, UGCG, UNKL, URB2, URI1, URM1, USP22, USP33, USP37, USP42, USP47, USP6NL, USP9X, USP9Y, USPL1, VAPA, VAPB, VARS1, VIRMA, VMA21,
VPS13C, VPS50, VTA1, WASF1, WASHC5, WBP2, WDR20, WDR75, WDR83OS, WWP1, WWTR1, XPO1, XPO6, YARS1, YRDC, YTHDC1, YTHDF1, YTHDF3, YWHAE, YWHAG, YWHAQ, ZBED6, ZBTB17, ZBTB20, ZBTB35,
ZBTB4, ZBTB41, ZBTB43, ZBTB7A, ZC2HC1A, ZC3H12C, ZC3H15, ZCCHC14, ZCCHC8, ZDHHC7, ZFAND3, ZFP69, ZKSCAN1, ZKSCAN3, ZNF10, ZNF101, ZNF107, ZNF12, ZNF121, ZNF133, ZNF136, ZNF140, ZNF142, ZNF148, ZNF16,
ZNF180, ZNF182, ZNF184, ZNF2, ZNF211, ZNF24, ZNF253, ZNF254, ZNF257, ZNF26, ZNF264, ZNF266, ZNF267, ZNF268, ZNF283, ZNF286A, ZNF292, ZNF317, ZNF383, ZNF41, ZNF426, ZNF43, ZNF431, ZNF440, ZNF468,
ZNF480, ZNF484, ZNF530, ZNF540, ZNF543, ZNF546, ZNF557, ZNF562, ZNF564, ZNF567, ZNF568, ZNF569, ZNF573, ZNF587, ZNF587B, ZNF594, ZNF607, ZNF616, ZNF622, ZNF652, ZNF655, ZNF664, ZNF669, ZNF681, ZNF699,
ZNF700, ZNF704, ZNF709, ZNF721, ZNF724, ZNF763, ZNF766, ZNF77, ZNF776, ZNF778, ZNF780A, ZNF780B, ZNF791, ZNF799, ZNF823, ZNF844, ZNF891, ZNRF2, ZUP1

Targets supported by HITS-CLIP, PAR-CLIP, qCLASH (2):
- NOMO1 (NODAL modulator 1)
- PSAP (prosaposin)

Targets supported by HITS-CLIP, qCLASH (2):
ATP5MC3, CCNB2

Targets supported by Luciferase Reporter Assay, Western Blot (1):
MGMT

Targets supported by PAR-CLIP (513):
ABCB10 ABCF2 ACBD3 ACIN1 ACOT9 ACSM3 ACTG1 ACTR8 ACVR1 ADAM32 ADGRB1 AGK AHRR AHSA1 AKAP8 AKT3 ALDH1A3 ALG11 ALS2 AMMECR1L ANAPC15 ANAPC5 ANKHD1-EIF4EBP3 ANKRD11 ANKS1A
ANP32B AP1S1 AP2A2 AP3M1 AP5S1 AQP3 AQR ARHGAP23 ARID3B ARL5A ASAH2B ASNSD1 ASRGL1 ATP6V0E1 ATXN3 ATXN7-1 AUP1 AZIN1 BAAT BACE2 BACH1 BAD BAHD1 BAP1 BCL2L1
BFAR BLVRA BMP2 BMP6 C16orf95 C2orf69 CALCRL CAT CBL CBX7 CBX8 CCDC127 CCDC14 CCDC150 CCDC3 CCDC50 CCN1 CCNB1IP1 CCNK CCNL1 CD200R1 CD2BP2 CD4 CD48 CD69
CDC40 CDH7 CDK5RAP1 CDKN1A CDKN1B CEP152 CEP57 CHERP CHMP1B CHPF CKAP4 CKS1B CLIC4 CLK1 CLK2 CLNS1A CMBL CNOT10 CNOT4 CNPPD1 COA7 COG3 COPS7B CREBZF CRK
CSNK1G2 CSNK2A2 CSTB CSTF3 CT45A1 CT45A6 CT45A7 CT45A9 CTCF CTNNA1 CTSC CTSH CWC15 CXCL1 CXCL5 DAG1 DCTD DDX3X DEF8 DKC1 DNASE1 DNASE2 DNM2 DNTTIP2 DPH5
DPP9 DRAM1 DSCC1 DYNLRB1 EEF1D EIF2S3 EIF4H EIF5A EIF5AL1 ELOC ELP3 ENSG00000260836 ENSG00000284292 EREG ERLEC1 ERLIN1 ERN1 ERRFI1 ESD EXTL2 FADS1 FAM81B FANCG FAP FBN3
FBXL9P FBXO34 FBXW2 FGD6 FIGN FIGNL1 FKBP11 FPGS FSTL5 FXR2 GABRG1 GDF15 GLE1 GNB1 GOLGA2 GPAA1 GPR174 GPRIN3 GPT2 GRPEL2 GTF2A1 GTF2F1 H3-3B HAUS5 HLA-B
HLA-E HMGCS1 HOXB4 HP1BP3 HS3ST3A1 HSF2 HSP90AA1 HSPA1B HSPA5 HTATIP2 IFI16 IGF2BP3 IKBIP ING2 ING5 INPP5K INSM2 INTS6 IRF8 ITFG2 ITGB1 JCAD JMY KCNQ2 KCTD2
KDELR2 KDM3B KIAA0232 KIAA0930 KIAA1671 KIF20A KIF4A KLHL21 KMT2E KRABD5 L3MBTL3 LAMC2 LBHD1 LEO1 LHX9 LIN28B LLPH LMX1B LPCAT1 LRRC20 LTBP4 LTV1 LYN MAML2 MAP2K3
MAP2K7 MAP7D2 MARVELD2 MAT2A MBTPS1 MCM10 MCM2 MDM2 MECP2 MED8 MEPCE METAP1 MEX3C MFAP1 MFAP3 MIS12 MKLN1 MOB1A MRFAP1L1 MRPS21 MSRB3 MT-ND1 MUC5B MXI1 MYEOV
MYLK4 MYO18B N4BP1 NALF2 NCBP3 NCKIPSD NDUFA7 NDUFS4 NETO2 NFIL3 NFYA NIF3L1 NLE1 NOM1 NPM1 NRGN NRP1 NUAK2 NUDCD2 NUMA1 OSBP OSTM1 OTUD4 PABPC4 PAF1
PAN3 PARK7 PARN PARP1 PAX5 PAXBP1 PCDHA9 PCLAF PCNA PDCD11 PDLIM5 PEF1 PFKP PIGB PIK3C2A PIK3R2 PITPNA PKM PLCB3 PLCL2 PLEK PLEKHA8 PLEKHB2 PLEKHJ1 PLK1
PLOD1 PLPP3 POLR3C POMGNT1 POPDC1 PPHLN1 PPP1R15A PPP1R26 PPP1R9B PPP2R5A PPP6R1 PRCP PRDX4 PREP PRKAB2 PRRG4 PSMA2 PSMA5 PSMD4 PTGES2 PTGFRN PTK7 PVR QARS1 RAB11FIP5
RAB33B RAB8A RASAL2 RASSF8 RBM15 RCN2 RELA REPS1 RERE REST RFT1 RGP1 RHOG RNF111 RNF150 RO60 RPL27A RPL28 RPL35A RPL7L1 RPRD1B RPS24 RPSA RSRC2 S100A11
S100A13 S1PR1 S1PR2 SAFB SAP30 SCYL1 SDC1 SDC2 SDC3 SDHAF3 SDR42E1 SELENOI SEMA3A SEMA4B SEMA7A SERBP1 SERPINI1 SERTAD2 SERTAD3 SESN1 SET SETD7 SFXN3 SHROOM3 SLAMF7
SLC1A3 SLC23A2 SLC25A33 SLC37A4 SLC38A1 SLC39A14 SLC3A1 SLC71A2 SLC7A6 SLC7A6OS SNRPD1 SORD SQLE SQSTM1 STAG2 STAM STIL STK24 STMP1 STOML2 SULF2 TAF1D TAF7 TANC1 TARDBP
TBC1D10B TBC1D9B TCF20 TCF23 TFPI THUMPD1 TIAM1 TIGAR TIMM29 TIMP1 TMC5 TMED7-TICAM2 TMEM123 TMEM184C TMEM41A TMEM64 TMEM9 TMEM94 TMEM9B TMPO TNFAIP1 TNFRSF13B TNIP2 TNK2 TNKS
TNRC18 TNRC6A TOMM5 TONSL TOR1AIP2 TOR3A TP53INP2 TPD52L1 TPM1 TPPP TRAK1 TRIM14 TRIM56 TSKU TSPYL1 TTC4 TTF1 TXLNA UBA2 UBALD2 UBE2D3 UBXN6 UHRF1 URGCP USP36
UTP15 VAC14 VARS2 VBP1 VCF1 VPS4A VRK3 VTI1A WASHC4 WDR33 WDR37 WRAP53 YOD1 ZBTB18 ZC2HC1C ZC3H10 ZC3H11B ZC3H4 ZDHHC12 ZDHHC3 ZFP36L1 ZFP62 ZKSCAN2 ZMAT2 ZMAT3
ZMIZ2 ZMYM1 ZNF106 ZNF197 ZNF20 ZNF217 ZNF227 ZNF28 ZNF3 ZNF384 ZNF394 ZNF395 ZNF417 ZNF439 ZNF44 ZNF473 ZNF507 ZNF529 ZNF544 ZNF550 ZNF559 ZNF561 ZNF563 ZNF585A ZNF586
ZNF597 ZNF627 ZNF717 ZNF726 ZNF800 ZNF814 ZNF850 ZNF91 ZNF93 ZNF98 ZSCAN16 ZSCAN22 ZXDB

Targets supported by PAR-CLIP, Western Blot (1):
RAF1

microRNA: hsa-miR-181d-5p
